Organism: Homo sapiens
Source: miEAA, miRPathDB GO Biological process mature

microRNAs (1):
- hsa-miR-148a-3p

microRNA set: facial nerve morphogenesis
